# forebrain development (GO:0030900)

Organism: Rattus norvegicus
Source: miEAA, GO Annotations indirect mature

microRNAs (12):
- rno-miR-17-5p
- rno-miR-124-3p
- rno-miR-34a-5p
- rno-miR-30a-5p
- rno-miR-133a-5p
- rno-miR-195-5p
- rno-miR-200b-3p
- rno-miR-429
- rno-miR-200a-3p
- rno-miR-200c-3p
- rno-miR-290
- rno-miR-34a-3p
